# DACLATASVIR

Organism: Homo sapiens
Source: Probes & Drugs

Targets (6):
- ABCB11 (ATP binding cassette subfamily B member 11): biochemical pActivity 5.23
- CYP2C9 (cytochrome P450 family 2 subfamily C member 9): biochemical pActivity 4.22
- NR1I2 (nuclear receptor subfamily 1 group I member 2): biochemical pActivity 4.7
- KCNH2 (potassium voltage-gated channel subfamily H member 2): biochemical pActivity 4.54
- OPRK1 (opioid receptor kappa 1): biochemical pActivity 5.39
- CYP3A4 (cytochrome P450 family 3 subfamily A member 4): biochemical pActivity 5.14
